Organism: Mus musculus
Source: miEAA, miRTarBase mature

microRNAs (1):
- mmu-miR-136-5p

microRNA set: Brpf1
